BMAL1 (basic helix-loop-helix ARNT like 1)
Homo sapiens, TransmiR v3, ChIP-seq

Level 1: binding at a predicted promoter (209):
hsa-let-7c, hsa-mir-10392, hsa-mir-10395, hsa-mir-10396a, hsa-mir-10396b, hsa-mir-10397, hsa-mir-10398, hsa-mir-10399, hsa-mir-10400, hsa-mir-10401, hsa-mir-10522, hsa-mir-10b, hsa-mir-1179, hsa-mir-1184-1, hsa-mir-1205, hsa-mir-1206, hsa-mir-1207, hsa-mir-12115, hsa-mir-12127, hsa-mir-12128, hsa-mir-12130, hsa-mir-12136, hsa-mir-1225, hsa-mir-1233-1, hsa-mir-1234,
hsa-mir-124-3, hsa-mir-125b-2, hsa-mir-1269a, hsa-mir-128-2, hsa-mir-1286, hsa-mir-1289-1, hsa-mir-1302-10, hsa-mir-1302-2, hsa-mir-1302-3, hsa-mir-1302-4, hsa-mir-1302-6, hsa-mir-130b, hsa-mir-132, hsa-mir-139, hsa-mir-1469, hsa-mir-181a-2, hsa-mir-181b-2, hsa-mir-181c, hsa-mir-181d, hsa-mir-193b, hsa-mir-196b, hsa-mir-21, hsa-mir-212, hsa-mir-23a, hsa-mir-23b,
hsa-mir-24-1, hsa-mir-24-2, hsa-mir-2467, hsa-mir-26b, hsa-mir-27a, hsa-mir-27b, hsa-mir-28, hsa-mir-301b, hsa-mir-3134, hsa-mir-3143, hsa-mir-3155a, hsa-mir-3162, hsa-mir-3174, hsa-mir-3178, hsa-mir-3180-1, hsa-mir-3180-2, hsa-mir-3180-3, hsa-mir-3180-4, hsa-mir-3180-5, hsa-mir-3183, hsa-mir-3184, hsa-mir-3188, hsa-mir-3193, hsa-mir-3199-1, hsa-mir-33b,
hsa-mir-342, hsa-mir-3605, hsa-mir-3610, hsa-mir-3622a, hsa-mir-3648-1, hsa-mir-3648-2, hsa-mir-3649, hsa-mir-365a, hsa-mir-378a, hsa-mir-3913-1, hsa-mir-3913-2, hsa-mir-3939, hsa-mir-4256, hsa-mir-4309, hsa-mir-4326, hsa-mir-4425, hsa-mir-4440, hsa-mir-4441, hsa-mir-4477a, hsa-mir-4486, hsa-mir-4492, hsa-mir-4496, hsa-mir-4500, hsa-mir-4505, hsa-mir-4515,
hsa-mir-4530, hsa-mir-4638, hsa-mir-4645, hsa-mir-4649, hsa-mir-4655, hsa-mir-4660, hsa-mir-4666a, hsa-mir-4667, hsa-mir-4669, hsa-mir-4706, hsa-mir-4710, hsa-mir-4712, hsa-mir-4714, hsa-mir-4724, hsa-mir-4728, hsa-mir-4735, hsa-mir-4751, hsa-mir-4783, hsa-mir-4785, hsa-mir-4793, hsa-mir-4796, hsa-mir-4797, hsa-mir-4802, hsa-mir-5004, hsa-mir-5008,
hsa-mir-5093, hsa-mir-5194, hsa-mir-548av, hsa-mir-548v, hsa-mir-551a, hsa-mir-5584, hsa-mir-5586, hsa-mir-563, hsa-mir-568, hsa-mir-5684, hsa-mir-5692c-2, hsa-mir-5693, hsa-mir-5696, hsa-mir-5787, hsa-mir-604, hsa-mir-605, hsa-mir-607, hsa-mir-6080, hsa-mir-6081, hsa-mir-6090, hsa-mir-626, hsa-mir-629, hsa-mir-644a, hsa-mir-6499, hsa-mir-6505,
hsa-mir-6511a-2, hsa-mir-6529, hsa-mir-659, hsa-mir-661, hsa-mir-663a, hsa-mir-6719, hsa-mir-6724-1, hsa-mir-6724-2, hsa-mir-6724-3, hsa-mir-6724-4, hsa-mir-6737, hsa-mir-6745, hsa-mir-6746, hsa-mir-6753, hsa-mir-6754, hsa-mir-6757, hsa-mir-6763, hsa-mir-6767, hsa-mir-6770-2, hsa-mir-6776, hsa-mir-6777, hsa-mir-6785, hsa-mir-6796, hsa-mir-6798, hsa-mir-6815,
hsa-mir-6819, hsa-mir-6828, hsa-mir-6835, hsa-mir-6859-2, hsa-mir-6886, hsa-mir-6893, hsa-mir-7-2, hsa-mir-7-3, hsa-mir-7112, hsa-mir-7706, hsa-mir-7845, hsa-mir-7847, hsa-mir-7850, hsa-mir-7973-2, hsa-mir-8055, hsa-mir-8059, hsa-mir-8065, hsa-mir-8075, hsa-mir-8078, hsa-mir-8085, hsa-mir-8087, hsa-mir-8089, hsa-mir-9-2, hsa-mir-9-3, hsa-mir-937,
hsa-mir-938, hsa-mir-943, hsa-mir-9718, hsa-mir-9851, hsa-mir-9902-2, hsa-mir-9903, hsa-mir-9983, hsa-mir-9986, hsa-mir-99a

Level 2: binding at a promoter supported by high-throughput data (305):
hsa-mir-6764, hsa-mir-1273g, hsa-mir-6825, hsa-mir-621, hsa-mir-1305, hsa-mir-30d, hsa-mir-5695, hsa-mir-4452, hsa-mir-4648, hsa-mir-4263, hsa-mir-6778, hsa-mir-423, hsa-mir-6511b-2, hsa-mir-4457, hsa-mir-612, hsa-mir-454, hsa-mir-941-2, hsa-mir-4722, hsa-mir-148a, hsa-mir-6512, hsa-mir-3163, hsa-mir-30b, hsa-mir-4651, hsa-mir-7854, hsa-mir-3146,
hsa-mir-625, hsa-mir-4709, hsa-mir-3198-2, hsa-mir-6858, hsa-mir-548b, hsa-mir-193a, hsa-mir-1303, hsa-mir-103a-1, hsa-mir-146a, hsa-mir-761, hsa-mir-1244-1, hsa-mir-4695, hsa-mir-4469, hsa-mir-6762, hsa-mir-613, hsa-mir-1278, hsa-mir-941-1, hsa-mir-6856, hsa-mir-647, hsa-mir-4504, hsa-mir-3064, hsa-mir-7106, hsa-mir-6766, hsa-mir-3917, hsa-mir-3133,
hsa-mir-4315-2, hsa-mir-4744, hsa-mir-183, hsa-mir-936, hsa-mir-4635, hsa-mir-3196, hsa-mir-3179-1, hsa-mir-664a, hsa-mir-1273f, hsa-mir-548o-2, hsa-mir-33a, hsa-mir-1291, hsa-mir-6770-1, hsa-mir-7976, hsa-mir-5000, hsa-mir-6810, hsa-mir-2909, hsa-mir-941-4, hsa-mir-4482, hsa-mir-6844, hsa-mir-940, hsa-mir-224, hsa-mir-6875, hsa-mir-3912, hsa-mir-1204,
hsa-mir-6734, hsa-mir-6892, hsa-mir-6879, hsa-mir-548d-1, hsa-mir-2861, hsa-mir-664b, hsa-mir-3200, hsa-mir-614, hsa-mir-548n, hsa-mir-2355, hsa-mir-567, hsa-mir-4633, hsa-mir-1292, hsa-mir-6802, hsa-mir-548ao, hsa-mir-4755, hsa-mir-6883, hsa-mir-555, hsa-mir-4257, hsa-mir-636, hsa-mir-101-2, hsa-mir-93, hsa-mir-4525, hsa-mir-3691, hsa-mir-3941,
hsa-mir-616, hsa-mir-5095, hsa-mir-3651, hsa-mir-18a, hsa-mir-3199-2, hsa-mir-30c-1, hsa-mir-3609, hsa-mir-6840, hsa-mir-4424, hsa-mir-1322, hsa-mir-7152, hsa-mir-4470, hsa-mir-544b, hsa-mir-4449, hsa-mir-4720, hsa-mir-3150a, hsa-mir-3960, hsa-mir-3935, hsa-mir-6513, hsa-mir-106b, hsa-mir-548c, hsa-mir-3142, hsa-mir-4743, hsa-mir-5189, hsa-mir-138-1,
hsa-mir-5706, hsa-mir-877, hsa-mir-140, hsa-mir-6821, hsa-mir-6888, hsa-mir-345, hsa-mir-101-1, hsa-mir-6511b-1, hsa-mir-4659a, hsa-mir-1285-1, hsa-mir-6846, hsa-mir-3130-2, hsa-mir-6741, hsa-mir-15a, hsa-mir-3120, hsa-mir-581, hsa-mir-1284, hsa-mir-4775, hsa-mir-6823, hsa-mir-593, hsa-mir-1290, hsa-mir-6775, hsa-mir-340, hsa-mir-5010, hsa-mir-3680-1,
hsa-mir-452, hsa-mir-3153, hsa-mir-6876, hsa-mir-25, hsa-mir-941-5, hsa-mir-4725, hsa-mir-7641-2, hsa-mir-648, hsa-mir-20a, hsa-mir-3614, hsa-mir-635, hsa-mir-4685, hsa-mir-5702, hsa-mir-5690, hsa-mir-324, hsa-mir-6848, hsa-mir-3132, hsa-mir-7853, hsa-mir-6772, hsa-mir-4803, hsa-mir-7705, hsa-mir-4774, hsa-mir-658, hsa-mir-4459, hsa-mir-921,
hsa-mir-6836, hsa-mir-5687, hsa-mir-6504, hsa-mir-4745, hsa-mir-6124, hsa-mir-19a, hsa-mir-939, hsa-mir-3613, hsa-mir-320a, hsa-mir-941-3, hsa-mir-4300, hsa-mir-548s, hsa-mir-1180, hsa-mir-1302-11, hsa-mir-7844, hsa-mir-6859-1, hsa-mir-6786, hsa-mir-3659, hsa-mir-7161, hsa-mir-30e, hsa-mir-942, hsa-mir-6759, hsa-mir-1825, hsa-mir-592, hsa-let-7f-1,
hsa-mir-6758, hsa-mir-8072, hsa-mir-5088, hsa-mir-3179-4, hsa-mir-4511, hsa-mir-6870, hsa-mir-6779, hsa-mir-4795, hsa-mir-6770-3, hsa-mir-558, hsa-mir-577, hsa-mir-1914, hsa-mir-6882, hsa-mir-2278, hsa-mir-548at, hsa-mir-3973, hsa-mir-491, hsa-mir-6803, hsa-mir-7843, hsa-mir-5047, hsa-mir-5096, hsa-mir-4742, hsa-mir-2277, hsa-mir-103a-2, hsa-mir-365b,
hsa-mir-6849, hsa-mir-301a, hsa-let-7a-1, hsa-mir-6865, hsa-mir-3137, hsa-mir-339, hsa-mir-6733, hsa-let-7d, hsa-mir-4800, hsa-mir-6516, hsa-mir-600, hsa-mir-7110, hsa-mir-1296, hsa-let-7i, hsa-mir-769, hsa-mir-6804, hsa-mir-4458, hsa-mir-3121, hsa-mir-1237, hsa-mir-590, hsa-mir-6832, hsa-mir-4485, hsa-mir-550a-1, hsa-mir-3940, hsa-mir-3942,
hsa-mir-1255b-2, hsa-mir-16-1, hsa-mir-548h-3, hsa-mir-7107, hsa-mir-4665, hsa-mir-591, hsa-mir-4779, hsa-mir-17, hsa-mir-6829, hsa-mir-3115, hsa-mir-4434, hsa-mir-6816, hsa-mir-92b, hsa-mir-346, hsa-mir-4738, hsa-mir-6729, hsa-mir-4750, hsa-mir-378d-2, hsa-mir-6515, hsa-mir-583, hsa-mir-3909, hsa-mir-548ar, hsa-mir-182, hsa-mir-3680-2, hsa-mir-6871,
hsa-mir-6070, hsa-mir-4296, hsa-mir-4637, hsa-mir-4647, hsa-mir-6511a-1, hsa-mir-6859-3, hsa-mir-19b-1, hsa-mir-550a-2, hsa-mir-92a-1, hsa-mir-4680, hsa-mir-5001, hsa-mir-4467, hsa-mir-4657, hsa-mir-3671, hsa-mir-4764, hsa-mir-4729, hsa-mir-96, hsa-mir-6866, hsa-mir-933, hsa-mir-6864, hsa-mir-550a-3, hsa-mir-1294, hsa-mir-3677, hsa-mir-3191, hsa-mir-3128,
hsa-mir-3692, hsa-mir-6773, hsa-mir-5090, hsa-mir-6728, hsa-mir-6831
